phosphatidylinositol-5-phosphate binding
Danio rerio, Gene Ontology annotations

Binding to phosphatidylinositol-5-phosphate, a derivative of phosphatidylinositol in which the inositol ring is phosphorylated at the 5' position.

Identifier: GO:0010314
Parent terms: is a anion binding; is a phosphatidylinositol phosphate binding
Aspect: molecular function
Evidence codes: IBA biological aspect of ancestor; ISS sequence or structural similarity

Genes annotated directly (4):
- phlda3 (pleckstrin homology-like domain, family A, member 3): enables, ISS
- sap30l (sap30-like): enables, ISS
- sestd1 (SEC14 and spectrin domains 1): enables, IBA
- veph1 (ventricular zone expressed PH domain-containing 1): enables, IBA
